Organism: Homo sapiens
Source: Rat Genome Database disease ontology annotations
Evidence codes: IAGP association of genotype and phenotype

Genes annotated directly (1):
- CA12 (carbonic anhydrase 12): IAGP from ClinVar; IAGP from OMIM; IAGP from ClinVar PMID:25741868; 1 more

Disease: isolated hyperchlorhidrosis
A skin disease characterized by excessive loss of salt in sweat resulting in low levels of salt in the blood in the absence of other symptoms that has material basis in homozygous or compound heterozygous mutation in the CA12 gene on chromosome 15q22.2.
Identifier: DOID:0111371
Synonyms: CA12-RELATED CONDITION; carbonic anhydrase XII deficiency; HYCHL
Parent terms: is a autosomal recessive disease; is a inherited metabolic disorder; is a Hyperhidrosis
